# signaling adaptor activity

Organism: Homo sapiens
Source: Harmonizome dataset GO Molecular Function Annotations 2015
Set type: molecular function

The binding activity of a molecule that brings together two or more molecules in a signaling pathway, permitting those molecules to function in a coordinated way. Adaptor molecules themselves do not have catalytic activity. (Gene Ontology, GO_0035591)

Genes (71):
- AFAP1L2 (actin filament associated protein 1 like 2)
- ARHGAP1 (Rho GTPase activating protein 1)
- ARHGAP4 (Rho GTPase activating protein 4)
- ARHGAP6 (Rho GTPase activating protein 6)
- BLNK (B cell linker)
- CD28 (CD28 molecule)
- CHN1 (chimerin 1)
- CHN2 (chimerin 2)
- CLNK (cytokine dependent hematopoietic cell linker)
- CNTNAP1 (contactin associated protein 1)
- CRK (CRK proto-oncogene, adaptor protein)
- CRKL (CRK like proto-oncogene, adaptor protein)
- DAB2IP (DAB2 interacting protein)
- DOK2 (docking protein 2)
- DUSP19 (dual specificity phosphatase 19)
- EPS8 (EGFR pathway substrate 8, signaling adaptor)
- FCRL2 (Fc receptor like 2)
- FRS2 (fibroblast growth factor receptor substrate 2)
- GAB1 (GRB2 associated binding protein 1)
- GAB2 (GRB2 associated binding protein 2)
- GRAP (GRB2 related adaptor protein)
- GRAP2 (GRB2 related adaptor protein 2)
- GRB10 (growth factor receptor bound protein 10)
- GRB14 (growth factor receptor bound protein 14)
- GRB2 (growth factor receptor bound protein 2)
- GRB7 (growth factor receptor bound protein 7)
- HOMER1 (homer scaffold protein 1)
- HSH2D (hematopoietic SH2 domain containing)
- IRS1 (insulin receptor substrate 1)
- IRS4 (insulin receptor substrate 4)
- ITSN2 (intersectin 2)
- KHDRBS1 (KH RNA binding domain containing, signal transduction associated 1)
- KSR1 (kinase suppressor of ras 1)
- LASP1 (LIM and SH3 protein 1)
- LAT (linker for activation of T cells)
- LDLRAP1 (low density lipoprotein receptor adaptor protein 1)
- MAPK8IP1 (mitogen-activated protein kinase 8 interacting protein 1)
- MAPK8IP2 (mitogen-activated protein kinase 8 interacting protein 2)
- MAPK8IP3 (mitogen-activated protein kinase 8 interacting protein 3)
- MPP7 (MAGUK p55 scaffold protein 7)
- NCK1 (NCK adaptor protein 1)
- NCK2 (NCK adaptor protein 2)
- PAG1 (phosphoprotein membrane anchor with glycosphingolipid microdomains 1)
- PIK3R1 (phosphoinositide-3-kinase regulatory subunit 1)
- PTPN11 (protein tyrosine phosphatase non-receptor type 11)
- RACK1 (receptor for activated C kinase 1)
- RUSC1 (RUN and SH3 domain containing 1)
- SH2B2 (SH2B adaptor protein 2)
- SH2D1A (SH2 domain containing 1A)
- SH2D2A (SH2 domain containing 2A)
- SH2D3A (SH2 domain containing 3A)
- SH2D3C (SH2 domain containing 3C)
- SH3BGR (SH3 domain binding glutamate rich protein)
- SH3BGRL (SH3 domain binding glutamate rich protein like)
- SH3BP2 (SH3 domain binding protein 2)
- SHB (SH2 domain containing adaptor protein B)
- SHC1 (SHC adaptor protein 1)
- SKAP1 (src kinase associated phosphoprotein 1)
- SKAP2 (src kinase associated phosphoprotein 2)
- SLA (Src like adaptor)
- SLA2 (Src like adaptor 2)
- SOCS2 (suppressor of cytokine signaling 2)
- SORBS1 (sorbin and SH3 domain containing 1)
- SPAG9 (sperm associated antigen 9)
- SRC (SRC proto-oncogene, non-receptor tyrosine kinase)
- STAM (signal transducing adaptor molecule)
- STAP1 (signal transducing adaptor family member 1)
- TOB1 (transducer of ERBB2, 1)
- TP53BP2 (tumor protein p53 binding protein 2)
- TRAT1 (T cell receptor associated transmembrane adaptor 1)
- VAV3 (vav guanine nucleotide exchange factor 3)

Link: http://amigo.geneontology.org/amigo/term/GO:0035591
